Gene set: DDX1
Species: Homo sapiens
Database: Harmonizome dataset Pathway Commons Protein-Protein Interactions
Description: DEAD (Asp-Glu-Ala-Asp) box helicase 1. DEAD box proteins, characterized by the conserved motif Asp-Glu-Ala-Asp (DEAD), are putative RNA helicases. They are implicated in a number of cellular processes involving alteration of RNA secondary structure such as translation initiation, nuclear and mitochondrial splicing, and ribosome and spliceosome assembly. Based on their distribution patterns, some members of this family are believed to be involved in embryogenesis, spermatogenesis, and cellular growth and division. This gene encodes a DEAD box protein of unknown function. It shows high transcription levels in 2 retinoblastoma cell lines and in tissues of neuroectodermal origin. [provided by RefSeq, Jul 2008] (NCBI Entrez Gene Database, 1653)
Link: http://www.ncbi.nlm.nih.gov/gene/1653
Set type: interacting protein
Association: protein-protein associations from low-throughput or high-throughput protein-protein interaction data
Measurement: association by data aggregation

Genes (2152):
A1CF, AAK1, AAMP, AARS1, AASS, ABCB7, ABCE1, ABCF1, ABCF3, ABT1, ACACA, ACADM, ACAT1, ACIN1, ACLY, ACO2, ACOT13, ACOT8, ACOT9, ACOX1, ACP1, ACSM3, ACTA2, ACTB, ACTBL2,
ACTC1, ACTG2, ACTL6A, ACTN1, ACTN4, ACTR1A, ACTR2, ACTR3, ADAMTSL4, ADD1, ADD3, ADNP, AFDN, AFG2A, AFG2B, AGBL1, AGL, AGO1, AGO2, AGO3, AHCY, AHNAK, AHSA1, AIFM1, AIMP1,
AIMP2, AK2, AKAP1, AKAP11, AKAP8, AKAP8L, AKAP9, AKR1C1, AKR7A2, ALB, ALDH18A1, ALDH1B1, ALDH2, ALDH3A2, ALDH9A1, ALDOA, ALDOC, ALKBH2, ALKBH5, ALYREF, AMPD1, ANAPC1, ANK2, ANKFY1, ANKHD1,
ANKRD17, ANKRD30B, ANLN, ANP32A, ANP32B, ANXA1, ANXA2, ANXA4, ANXA7, AP1B1, AP2A1, AP2A2, AP2B1, AP2M1, AP2S1, AP3B1, AP3D1, APBB1IP, APEX1, API5, APOBEC3B, APOBEC3C, APOE, APP, APRT,
APTX, AQR, ARAP1, ARCN1, ARF1, ARF3, ARF4, ARF5, ARF6, ARFGEF2, ARG1, ARHGAP21, ARHGEF1, ARHGEF2, ARHGEF6, ARID1A, ARID3A, ARID3B, ARL1, ARL2, ARNT, ARPC3, ARPC4, ARPC5L, ARR3,
ARRB1, ARRB2, ASCC2, ASCC3, ASF1A, ASF1B, ASPH, ASS1, ATAD3A, ATF2, ATG16L1, ATG3, ATG4A, ATG4B, ATG7, ATIC, ATM, ATP1A1, ATP1A2, ATP2A2, ATP5F1A, ATP5F1B, ATP5F1C, ATP5F1D, ATP5ME,
ATP5MF, ATP5MG, ATP5PB, ATP5PD, ATP5PO, ATP6V1B2, ATP6V1G2, ATR, ATRX, ATXN2L, AUH, AURKA, AURKB, AZGP1, BABAM1, BAG2, BAG4, BAG6, BANF1, BAZ1A, BCAS2, BCKDHA, BCL2L2-PABPN1, BCL7C, BCLAF1,
BCR, BEND5, BLM, BLVRB, BMP2K, BMS1, BOLA2, BPIFC, BRD8, BRIX1, BROX, BTAF1, BUB1, BUB1B, BUB3, BUD23, BUD31, BYSL, BZW1, BZW2, C18orf32, C19orf53, C1QBP, C8orf33, CACYBP,
CAD, CALD1, CALM1, CALML5, CALR, CAMK2D, CAMK2G, CAMSAP3, CAND1, CANX, CAP1, CAPG, CAPN1, CAPNS1, CAPRIN1, CAPZA1, CAPZA2, CAPZB, CARM1, CAT, CAVIN1, CAVIN3, CBL, CBR1, CBR3,
CBS, CBX3, CCAR1, CCDC124, CCDC59, CCDC86, CCDC88C, CCN1, CCNB1, CCNT1, CCT2, CCT3, CCT4, CCT5, CCT6A, CCT7, CCT8, CD2AP, CDC16, CDC23, CDC27, CDC42, CDC5L, CDC73, CDK1,
CDK12, CDK13, CDK2, CDK2AP1, CDK3, CDK4, CDK7, CDK9, CDKN2AIP, CDSN, CELF1, CELF2, CENPV, CEPT1, CFAP410, CFL1, CGGBP1, CHCHD1, CHCHD2, CHCHD3, CHD1L, CHD3, CHD4, CHD7, CHD8,
CHEK1, CHERP, CHLSN, CHMP2A, CHMP4B, CHTF18, CHTOP, CHUK, CIRBP, CIZ1, CKAP4, CKAP5, CKB, CLIC1, CLIC2, CLIC5, CLINT1, CLNS1A, CLP1, CLPB, CLTA, CLTB, CLTC, CLTCL1, CMAS,
CMYA5, CNBP, CNN2, CNN3, CNOT1, CNP, COA6, COASY, COBLL1, COL17A1, COLGALT1, COMT, COPA, COPB1, COPB2, COPE, COPG1, COPG2, COPRS, COPS3, COPS5, COPS6, CORO1B, CORO1C, COXFA4,
CPAP, CPNE1, CPNE3, CPOX, CPSF1, CPSF2, CPSF3, CPSF4, CPSF6, CPSF7, CPT1A, CRCP, CRKL, CRYBG1, CRYZ, CSDE1, CSE1L, CSK, CSNK1A1, CSNK1A1L, CSNK2A1, CSNK2A2, CSNK2B, CSTA, CSTB,
CSTF1, CSTF2, CSTF3, CTCF, CTNNA1, CTNNAL1, CTNNB1, CTNND1, CTPS1, CTSA, CTSD, CTSH, CTTN, CUL1, CUL2, CUL3, CUL4B, CUL5, CUL9, CWF19L1, CWF19L2, CYCS, CYP2C8, CYP4Z2P, DAB2,
DAP3, DARS1, DARS2, DAZAP1, DBN1, DBR1, DCAF1, DCD, DCTN1, DCTN2, DCUN1D1, DCXR, DDA1, DDB1, DDB2, DDOST, DDRGK1, DDX17, DDX18, DDX19A, DDX19B, DDX20, DDX21, DDX23, DDX24,
DDX27, DDX28, DDX39A, DDX39B, DDX3X, DDX3Y, DDX41, DDX42, DDX46, DDX47, DDX5, DDX50, DDX52, DDX54, DDX55, DDX56, DDX6, DECR1, DECR2, DENND3, DEPDC7, DGAT2L7P, DGKE, DGKZ, DHCR24,
DHRS2, DHX15, DHX16, DHX30, DHX36, DHX37, DHX38, DHX57, DHX8, DHX9, DIAPH1, DIAPH3, DIDO1, DIMT1, DIS3, DIS3L2, DKC1, DLAT, DLD, DLST, DMAP1, DNAAF4, DNAH1, DNAJA1, DNAJA2,
DNAJA3, DNAJB1, DNAJB6, DNAJC10, DNAJC13, DNAJC7, DNAJC9, DNM1L, DNM2, DNMT1, DOCK1, DOCK2, DOCK7, DOK1, DOK7, DPF2, DPM1, DPY30, DRG1, DSC2, DSG1, DSG4, DSP, DTYMK, DUS3L,
DUT, DYNC1H1, DYNC1I2, DYNC1LI1, DYNC1LI2, DYNLL1, EBNA1BP2, ECH1, ECPAS, EDC4, EEF1A1, EEF1A2, EEF1B2, EEF1D, EEF1E1, EEF1G, EEF2, EEFSEC, EFTUD2, EHD1, EHD4, EHHADH, EIF2AK2, EIF2AK4, EIF2B2,
EIF2B3, EIF2S1, EIF2S2, EIF2S3, EIF3A, EIF3B, EIF3C, EIF3CL, EIF3D, EIF3E, EIF3F, EIF3G, EIF3H, EIF3I, EIF3K, EIF3L, EIF3M, EIF4A1, EIF4A3, EIF4B, EIF4E, EIF4EBP3, EIF4ENIF1, EIF4G1, EIF4G2,
EIF4H, EIF5, EIF5A, EIF5A2, EIF5B, EIF6, ELAVL1, ELF1, ELP1, EMD, EMG1, EML4, ENAH, ENO1, ENO2, EP400, EPB41, EPB41L1, EPB41L2, EPB41L5, EPDR1, EPN1, EPPK1, EPRS1, EPS15,
EPS15L1, EPS8L2, ERCC3, ERH, ERI1, ERLIN1, ERLIN2, ESD, ESF1, ESRP2, ESYT1, ESYT2, ETF1, ETFA, ETV6, EWSR1, EXOC1, EXOC2, EXOC3, EXOC4, EXOC5, EXOC7, EXOSC1, EXOSC10, EXOSC2,
EXOSC3, EXOSC4, EXOSC5, EXOSC6, EXOSC7, EXOSC9, EZR, F7, F8, FAF1, FAM120A, FAM151B, FAM91A1, FANCD2, FANCI, FAR1, FARP1, FARSB, FASN, FASTKD2, FAU, FBL, FBXW7, FBXW8, FDFT1,
FEN1, FERMT1, FERMT3, FGFBP1, FGFR1OP2, FHOD1, FIP1L1, FKBP3, FKBP4, FLCN, FLG, FLG2, FLII, FLNA, FLNB, FLNC, FLOT1, FLOT2, FMR1, FN1, FNIP1, FNTA, FOXK1, FOXK2, FSCN1,
FTO, FTSJ3, FUBP1, FUBP3, FUS, FXR1, FYCO1, FYTTD1, G3BP1, G3BP2, G6PD, GABARAP, GABARAPL1, GABARAPL2, GALE, GALK1, GANAB, GAPDH, GAR1, GARS1, GART, GATAD2A, GATAD2B, GCDH, GCN1,
GDI2, GEMIN2, GEMIN4, GEMIN5, GFAP, GFM1, GGH, GLA, GLO1, GLRX3, GLUD1, GM2A, GMDS, GMPPA, GMPS, GNA14, GNAI3, GNB1L, GNL2, GNL3, GOLGA7, GOPC, GP1BB, GPATCH4, GPC4,
GPC6, GPI, GPKOW, GRB2, GRB7, GRSF1, GRWD1, GSDME, GSN, GSPT1, GSTK1, GSTO1, GSTP1, GTF2B, GTF2E1, GTF2E2, GTF2I, GTF3C1, GTF3C2, GTF3C3, GTF3C4, GTF3C5, GTPBP1, GTPBP10, GTPBP4,
GUCY2F, GUF1, GULP1, GVINP1, GYG1, GYS1, H1-0, H1-1, H1-10, H1-2, H1-3, H1-4, H1-5, H2AC1, H2AC21, H2AC4, H2AJ, H2AZ2, H2BC1, H2BC11, H2BC12, H2BC12L, H2BC13, H2BC15, H2BC17,
H2BC21, H2BC5, H2BC7, H3-3A, H3-4, H3C2, H4C6, HACD3, HACL2, HADHA, HADHB, HARS1, HARS2, HAS1, HASPIN, HAT1, HBA2, HBE1, HBG1, HBG2, HBS1L, HBZ, HDAC1, HDAC2, HDAC5,
HDAC6, HDGF, HDLBP, HEATR1, HELLS, HERC2, HEXIM1, HEXIM2, HIGD1A, HIP1, HIP1R, HIRA, HK2, HKDC1, HLA-B, HLTF, HMCN1, HMGA1, HMGA2, HMGB1, HMGB2, HMGB3, HNF4A, HNRNPA0, HNRNPA1,
HNRNPA2B1, HNRNPA3, HNRNPAB, HNRNPC, HNRNPCL1, HNRNPD, HNRNPDL, HNRNPF, HNRNPH1, HNRNPH2, HNRNPH3, HNRNPK, HNRNPL, HNRNPLL, HNRNPM, HNRNPR, HNRNPU, HNRNPUL1, HNRNPUL2, HP1BP3, HPRT1, HPSE, HS2ST1, HSCB, HSD17B10,
HSD17B4, HSD17B8, HSDL2, HSP90AA1, HSP90AA2P, HSP90AB1, HSP90AB2P, HSP90B1, HSPA12A, HSPA1B, HSPA1L, HSPA4, HSPA4L, HSPA5, HSPA6, HSPA7, HSPA8, HSPA9, HSPB1, HSPD1, HSPE1, HSPG2, HSPH1, HTATSF1, HUWE1,
HYOU1, IARS1, IDH3A, IDH3B, IDH3G, IDI1, IFI16, IGF2BP1, IGF2BP2, IGF2BP3, IGF2R, IGHG1, IGHG2, IGHM, IGKV1-5, IK, ILF2, ILF3, ILK, IMMT, IMP3, IMPDH2, INPPL1, INTS1, INTS10,
INTS12, INTS13, INTS14, INTS15, INTS3, IPO13, IPO4, IPO5, IPO7, IPO9, IQCB1, IQGAP1, IQGAP2, IQGAP3, IQSEC1, IRAK1, IRGQ, IRS4, IST1, ISY1, ITCH, ITGA4, ITGA5, ITGAV, ITGB1,
ITSN2, JUP, KANK2, KARS1, KATNAL2, KBTBD6, KCNAB1, KCNAB2, KCNH2, KCTD12, KDM1A, KEAP1, KHDRBS1, KHSRP, KIDINS220, KIF11, KIF21A, KIF27, KIF2A, KIF2C, KIF4A, KIFBP, KIFC1, KLF16, KLHL12,
KMT2D, KPNA1, KPNA2, KPNA4, KPNB1, KRT1, KRT10, KRT13, KRT14, KRT16, KRT17, KRT18, KRT19, KRT2, KRT24, KRT27, KRT3, KRT31, KRT33B, KRT35, KRT4, KRT5, KRT6A, KRT6B, KRT6C,
KRT71, KRT75, KRT76, KRT77, KRT78, KRT8, KRT80, KRT82, KRT85, KRT9, KTI12, KYAT3, LAD1, LAMA5, LANCL1, LARP1, LARP1B, LARP4, LARP4B, LARS1, LASP1, LBR, LCP1, LDHA, LDHB,
LDLRAP1, LEO1, LETM2, LGALS1, LGALS3BP, LGALS7B, LGMN, LIG3, LIMA1, LIMS1, LIN28B, LIN7A, LIN7C, LLGL1, LMNA, LMNB1, LONP1, LRBA, LRFN4, LRPPRC, LRRC15, LRRC40, LRRC47, LRRC59, LRRFIP1,
LRWD1, LSG1, LSM1, LSM12, LSM14A, LSM14B, LSM2, LSM3, LSM4, LSM6, LSM7, LTV1, LUC7L, LUC7L2, LUC7L3, LYAR, LYPLA1, LYPLA2, LYZ, MACF1, MACROD1, MACROH2A1, MAD1L1, MAGED2, MAGT1,
MAMDC2, MAP1A, MAP1B, MAP1LC3A, MAP1LC3B, MAP1S, MAP2K2, MAP2K3, MAP2K7, MAP4, MAP4K4, MAP7D1, MAPK1, MAPK13, MAPKAP1, MAPRE1, MARCKS, MARCKSL1, MARK2, MARK3, MARS1, MAT2A, MATR3, MAX, MAZ,
MBD3, MBNL1, MCCC1, MCCC2, MCM2, MCM3, MCM4, MCM5, MCM6, MCM7, MDH2, MDN1, ME2, MED1, MED4, MEMO1, METTL1, METTL13, METTL16, METTL17, MGME1, MGMT, MICU1, MICU2, MIF,
MLH1, MLKL, MMP2, MMS19, MOB1A, MOGS, MORF4L1, MORF4L2, MOV10, MPDZ, MPG, MPHOSPH10, MPO, MPP1, MPP2, MRE11, MRM1, MRPL11, MRPL12, MRPL13, MRPL15, MRPL17, MRPL18, MRPL19, MRPL22,
MRPL40, MRPL41, MRPL43, MRPL48, MRPL9, MRPS11, MRPS12, MRPS14, MRPS15, MRPS16, MRPS17, MRPS18B, MRPS18C, MRPS2, MRPS22, MRPS23, MRPS26, MRPS27, MRPS28, MRPS31, MRPS34, MRPS35, MRPS6, MRPS7, MRPS9,
MRTO4, MSH2, MSH3, MSH6, MSI2, MSN, MTA2, MTAP, MTDH, MTFMT, MTHFD1, MTHFD1L, MTPN, MTREX, MVP, MYBBP1A, MYC, MYCBP2, MYH10, MYH9, MYL12A, MYL12B, MYL4, MYL6, MYO15B,
MYO18A, MYO1B, MYO1C, MYO5C, MYO9A, MYO9B, NAA10, NAA15, NAA38, NACA, NACC1, NAP1L1, NAP1L4, NAPA, NAPG, NARS1, NARS2, NASP, NAT10, NBN, NBR1, NCAPD2, NCAPD3, NCAPG, NCAPH,
NCBP1, NCK1, NCK2, NCOA5, NCOA7, NCOR1, NCOR2, NDC80, NDRG1, NDUFA2, NDUFA5, NDUFA8, NDUFA9, NDUFS1, NDUFS2, NDUFS3, NDUFV2, NECAP2, NEDD4, NEDD8, NEK1, NEK9, NELFA, NELFB, NELFCD,
NELFE, NFATC2IP, NFIC, NFKB1, NHP2, NIBAN2, NIF3L1, NIP7, NIPBL, NIPSNAP1, NIPSNAP2, NKRF, NKTR, NME1, NME2, NME4, NME7, NMT1, NOA1, NOB1, NOC2L, NOC3L, NOC4L, NOLC1, NOM1,
NONO, NOP10, NOP14, NOP16, NOP2, NOP53, NOP56, NOP58, NOP9, NPLOC4, NPM1, NQO1, NQO2, NR2C2, NR2F2, NR2F6, NSD2, NSF, NSMAF, NSRP1, NSUN2, NSUN4, NSUN5, NTPCR, NUCLEOLIN,
NUDC, NUDT1, NUDT16, NUDT16L1, NUDT21, NUF2, NUFIP2, NUP133, NUP153, NUP155, NUP188, NUP205, NUP210, NUP214, NUP37, NUP88, NUP93, NUSAP1, NXF1, OAT, OBSL1, OLA1, ORC2, ORC3, OXSR1,
P4HA1, P4HB, PA2G4, PABPC1, PABPC3, PABPC4, PABPN1, PACS1, PAFAH1B2, PAFAH1B3, PAICS, PAIP2, PAK1, PAK4, PALM2AKAP2, PALS1, PARP1, PARP2, PARP4, PARVA, PARVB, PATL1, PATZ1, PAXIP1, PBRM1,
PBXIP1, PCBD1, PCBP1, PCBP2, PCBP3, PCF11, PCM1, PCMT1, PCNA, PDAP1, PDCD10, PDCD5, PDCD6, PDCD6IP, PDE4DIP, PDF, PDHA1, PDHB, PDIA3, PDIA6, PDLIM5, PDLIM7, PDXK, PEBP1, PECR,
PEF1, PEG10, PEG3, PELO, PELP1, PES1, PFDN2, PFKFB3, PFKL, PFKM, PFKP, PFN1, PFN2, PGAM1, PGAM2, PGAM5, PGD, PGGT1B, PGK1, PHB1, PHB2, PHF3, PHF5A, PHGDH, PI4KA,
PICALM, PIK3R2, PIK3R4, PIN1, PIP, PIP4K2A, PKM, PKN2, PKP1, PKP3, PLCD3, PLEC, PLK1, PLOD1, PLOD3, PLRG1, PLS3, PMVK, PNKP, PNN, PNO1, PNP, PNPLA6, POF1B, POFUT2,
POGZ, POLB, POLD1, POLD2, POLD3, POLDIP2, POLDIP3, POLE, POLG, POLG2, POLR1A, POLR1B, POLR1C, POLR1D, POLR1F, POLR1G, POLR2A, POLR2B, POLR2C, POLR2D, POLR2E, POLR2H, POLR2I, POLR3A, POLR3B,
POLR3C, POLR3D, POLR3E, POLR3F, POLR3H, POLRMT, POP1, POP4, POP5, POTEKP, PPA1, PPIA, PPID, PPIG, PPIH, PPIL1, PPIL4, PPM1A, PPM1B, PPP1CA, PPP1CB, PPP1CC, PPP1R10, PPP1R12A, PPP2CA,
PPP2CB, PPP2R1A, PPP2R1B, PPP2R2B, PPP3CB, PPP6C, PPT1, PRDX1, PRDX2, PRDX3, PRDX4, PRDX6, PRH2, PRKAA1, PRKAG1, PRKAR1A, PRKAR2A, PRKCB, PRKCI, PRKCZ, PRKD1, PRKDC, PRMT1, PRMT5, PRP4K,
PRPF19, PRPF3, PRPF31, PRPF38B, PRPF39, PRPF4, PRPF40A, PRPF6, PRPF8, PRPH, PRPS2, PRRC2A, PRRC2C, PSIP1, PSMA1, PSMA2, PSMA3, PSMA4, PSMA5, PSMA6, PSMA7, PSMB1, PSMB2, PSMB3, PSMB4,
PSMB5, PSMC1, PSMC2, PSMC3, PSMC4, PSMC5, PSMC6, PSMD1, PSMD11, PSMD12, PSMD13, PSMD2, PSMD3, PSMD4, PSMD9, PSME3, PSME4, PSMG1, PSMG2, PSPC1, PTBP1, PTBP3, PTCD1, PTCD3, PTGES2,
PTGES3, PTPN11, PTPN13, PTPN14, PTPN23, PTRH2, PUF60, PUM1, PUM2, PUM3, PURA, PUS1, PUS7, PUS7L, PWP1, PWP2, PXN, PYCR1, PYCR3, PYGL, QARS, QKI, QPCT, RAB10, RAB11B,
RAB11FIP5, RAB15, RAB1A, RAB33B, RAB35, RAB39A, RAB3GAP2, RAB5C, RAB7A, RAC1, RAC2, RACGAP1, RACK1, RAD18, RAD21, RAD50, RAE1, RAF1, RALY, RAMAC, RAN, RANBP1, RANBP2, RANBP6, RANBP9,
RANGAP1, RAP1B, RAP2B, RARS1, RARS2, RASAL3, RASSF1, RASSF5, RAVER1, RBBP4, RBBP5, RBBP6, RBBP7, RBM10, RBM12, RBM12B, RBM14, RBM15, RBM15B, RBM17, RBM19, RBM22, RBM26, RBM27, RBM28,
RBM3, RBM34, RBM39, RBM4, RBM42, RBM45, RBM4B, RBMX, RBMXL2, RC3H1, RCBTB1, RCC1, RCC2, RCN2, RCOR1, RDX, RECQL, RELA, RELB, RFC1, RFC2, RFC3, RFC4, RFC5, RHOA,
RIF1, RING1, RIOK1, RNASEH1, RNF168, RNF2, RNGTT, RNH1, RNMT, RNPS1, RO60, ROCK2, RPA1, RPA2, RPA3, RPF2, RPL10, RPL10A, RPL10L, RPL11, RPL12, RPL13, RPL13A, RPL14, RPL15,
RPL17, RPL18, RPL18A, RPL19, RPL21, RPL22, RPL23, RPL23A, RPL24, RPL26, RPL26L1, RPL27, RPL27A, RPL28, RPL29, RPL3, RPL30, RPL31, RPL32, RPL34, RPL35, RPL35A, RPL36, RPL36A, RPL37,
RPL37A, RPL38, RPL4, RPL5, RPL6, RPL7, RPL7A, RPL7L1, RPL8, RPLP0, RPLP1, RPLP2, RPN1, RPN2, RPP30, RPP38, RPS10, RPS11, RPS12, RPS13, RPS14, RPS15, RPS15A, RPS16, RPS17,
RPS18, RPS19, RPS2, RPS20, RPS21, RPS23, RPS24, RPS25, RPS26, RPS27, RPS27L, RPS28, RPS29, RPS3, RPS3A, RPS4X, RPS4Y1, RPS4Y2, RPS5, RPS6, RPS6KA4, RPS6KB2, RPS7, RPS8, RPS9,
RPSA, RPTN, RPUSD2, RRP1, RRP12, RRP1B, RRS1, RSL1D1, RSU1, RTCA, RTCB, RTRAF, RUVBL1, RUVBL2, RXRB, S100A10, S100A11, S100A16, S100A7, S100A8, S100A9, SAFB, SAFB2, SAG, SAMHD1,
SAP30BP, SAR1A, SAR1B, SARS1, SART1, SART3, SCAF11, SCAF4, SCAP, SCARB2, SCRIB, SCYL2, SDAD1, SDC3, SDCBP, SDHA, SDHB, SEC22B, SEC23A, SEC23B, SEC24A, SEC24B, SEC24C, SEC31A, SEC31B,
SEC61A1, SEC61B, SEH1L, SEPTIN2, SEPTIN7, SEPTIN9, SERBP1, SERPINB13, SERPINB2, SERPINB3, SERPINB4, SERPINH1, SET, SETX, SF1, SF3A1, SF3A2, SF3A3, SF3B1, SF3B2, SF3B3, SF3B4, SF3B5, SFN, SFPQ,
SGPL1, SH3RF2, SHMT1, SHMT2, SHOC2, SHROOM3, SIPA1, SKIC3, SKIC8, SKP1, SLC16A1, SLC1A3, SLC25A1, SLC25A11, SLC25A12, SLC25A13, SLC25A3, SLC25A4, SLC25A5, SLC25A6, SLC27A2, SLC2A1, SLC3A2, SLIRP, SLIT2,
SLK, SLTM, SMAD2, SMAD6, SMAP2, SMARCA2, SMARCA4, SMARCA5, SMARCAD1, SMARCAL1, SMARCB1, SMARCC1, SMARCC2, SMARCD1, SMARCE1, SMC1A, SMC2, SMC3, SMC4, SMCHD1, SMN2, SMU1, SMURF2, SNAP23, SND1,
SNRNP200, SNRNP27, SNRNP40, SNRNP70, SNRPA, SNRPA1, SNRPB, SNRPB2, SNRPC, SNRPD1, SNRPD2, SNRPD3, SNRPE, SNRPF, SNRPG, SNU13, SNUPN, SNW1, SNX27, SNX3, SOX15, SPATS2L, SPIN1, SPIN3, SPINDOC,
SPTAN1, SPTBN1, SPTLC1, SQOR, SQSTM1, SREK1, SRI, SRM, SRP14, SRP19, SRP54, SRP68, SRP72, SRP9, SRPK1, SRPRA, SRPRB, SRPX, SRRM1, SRRM2, SRRT, SRSF1, SRSF10, SRSF11, SRSF2,
SRSF3, SRSF4, SRSF5, SRSF6, SRSF7, SRSF9, SSB, SSBP1, SSR1, SSR4, SSRP1, ST13, STAG1, STAT5B, STAU1, STBD1, STIP1, STK3, STK38, STK4, STMN1, STOM, STON2, STRAP, STRBP,
STRIP1, STRN, STX4, STXBP3, SUB1, SUCLG1, SUGT1, SUMO1, SUMO2, SUMO3, SUPT16H, SUPT4H1, SUPT5H, SUPV3L1, SYK, SYMPK, SYNCRIP, SYNE1, TAB1, TAF1, TAF12, TAF15, TAF9, TAGLN2, TAOK1,
TARDBP, TARS1, TARS2, TBC1D15, TBC1D2B, TBL1XR1, TBL2, TCEAL1, TCERG1, TCOF1, TCP1, TDRD5, TECR, TEFM, TENM3, TEX10, TF, TFAM, TFB2M, TFG, TFPI, TFRC, TGM1, TGM2, TGM3,
THAP11, THBS1, THOC1, THOC2, THOC6, THRAP3, THUMPD1, TIA1, TIAL1, TICAM2, TIMM50, TJP1, TJP2, TK1, TKT, TLN1, TMC1, TMED1, TMED10, TMED2, TMED7, TMED9, TMEM109, TMEM160, TMEM214,
TMOD3, TMPO, TNPO1, TNRC6B, TOE1, TOMM34, TOP1, TOP2A, TOX4, TP53, TPI1, TPM3, TPR, TRA2A, TRA2B, TRAP1, TRIM11, TRIM21, TRIM25, TRIM28, TRIM29, TRIM41, TRIM45, TRIM56, TRIP12,
TRIP13, TRMT112, TRMT1L, TRMT2A, TRMT6, TRMT61A, TRMT61B, TRPV4, TRRAP, TRUB1, TSG101, TSLIG2, TSLIG3A, TSLIG3B, TSLIG3C, TSN, TSR1, TSR2, TTBK2, TTC27, TTC9C, TTK, TTLL12, TTN, TUBA1A,
TUBA1C, TUBA3C, TUBA3E, TUBA4A, TUBA8, TUBB, TUBB1, TUBB2A, TUBB3, TUBB4A, TUBB4B, TUBB6, TUBG1, TUBGCP2, TUBGCP3, TUFM, TUT4, TWF1, TXN, TYMS, U2AF1, U2AF2, U2SURP, UBA1, UBA5,
UBA52, UBAP2L, UBB, UBC, UBD, UBE2I, UBE2L3, UBE2M, UBE2N, UBE2NL, UBE2O, UBE2Q1, UBE3C, UBL4A, UBL5, UBR2, UBR4, UBR5, UCHL5, UCK2, UFL1, UHRF1, UNC45A, UNC80, UPF1,
UPF2, USP10, USP11, USP15, USP34, USP39, USP48, USP7, USP9X, UTP14A, UTP18, UTP23, UTP3, UTRN, VAMP8, VAPA, VARS1, VARS2, VASP, VCAM1, VCL, VCP, VDAC1, VDAC2, VIM,
VPS26A, VPS28, VPS33B, VPS35, VRK1, VSIG8, VTA1, VTN, WAPL, WBP2, WDFY3, WDR11, WDR18, WDR26, WDR33, WDR36, WDR45B, WDR48, WDR5, WDR6, WDR62, WDR77, WIZ, WWOX, WWP1,
WWP2, XAB2, XPNPEP3, XPO1, XPO5, XPO6, XPOT, XRCC1, XRCC5, XRCC6, XRN1, XRN2, YAE1, YARS1, YARS2, YBEY, YBX1, YBX3, YES1, YLPM1, YTHDC2, YTHDF1, YTHDF2, YTHDF3, YWHAB,
YWHAE, YWHAG, YWHAH, YWHAQ, YWHAZ, YY1, ZBTB1, ZC2HC1A, ZC3H11A, ZC3H15, ZC3H4, ZC3HAV1, ZC3HAV1L, ZCCHC3, ZCCHC8, ZFP91, ZFR, ZNF121, ZNF207, ZNF281, ZNF326, ZNF510, ZNF638, ZNF787, ZRANB2,
ZW10, ZYX
